long-chain fatty-acyl-CoA metabolic process
Xenopus tropicalis, Gene Ontology annotations

The chemical reactions and pathways involving long-chain fatty-acyl-CoAs, any derivative of coenzyme A in which the sulfhydryl group is in a thioester linkage with a long-chain fatty-acyl group. A long-chain fatty acid has an aliphatic tail containing 13 to 22 carbons.

Identifier: GO:0035336
Synonyms: long-chain fatty acyl CoA metabolic process; long-chain fatty acyl-CoA metabolism
Parent terms: is a fatty-acyl-CoA metabolic process
Child terms with annotated genes: long-chain fatty-acyl-CoA biosynthetic process (9)
Aspect: biological process
Evidence codes: IBA biological aspect of ancestor

Genes annotated directly (3):
- acsl3 (acyl-CoA synthetase long chain family member 3): involved in, IBA
- acsl4 (acyl-CoA synthetase long-chain family member 4): involved in, IBA
- far1 (fatty acyl-CoA reductase 1): involved in, IBA

Further genes annotated to more specific terms (9):
acsl1, acsl5, acsl6, elovl1, elovl3, elovl4, elovl5, elovl6, elovl7
